# Frmd3

Organism: Mus musculus
Source: miEAA, miRTarBase mature

microRNAs (7):
mmu-miR-329-3p, mmu-miR-1306-5p, mmu-miR-377-3p, mmu-miR-692, mmu-miR-342-3p, mmu-miR-362-3p, mmu-miR-203-3p
